# PE(P-18:1(11Z)/20:4(8Z,11Z,14Z,17Z))

Organism: Homo sapiens
Source: Harmonizome dataset HMDB Metabolites of Enzymes
Set type: metabolite
Association: protein-metabolite associations by manual literature curation
Measurement: association by literature curation

Genes (30):
- CEPT1 (choline/ethanolamine phosphotransferase 1)
- PLSCR1 (phospholipid scramblase 1)
- PEBP1 (phosphatidylethanolamine binding protein 1)
- ATP8B4 (ATPase phospholipid transporting 8B4 (putative))
- PLSCR2 (phospholipid scramblase 2)
- ABHD4 (abhydrolase domain containing 4, N-acyl phospholipase B)
- PLD3 (phospholipase D family member 3)
- ATP8B1 (ATPase phospholipid transporting 8B1)
- ATP11A (ATPase phospholipid transporting 11A)
- ATP8A2 (ATPase phospholipid transporting 8A2)
- ATP8A1 (ATPase phospholipid transporting 8A1)
- ATP10B (ATPase phospholipid transporting 10B (putative))
- SELENOI (selenoprotein I)
- PLD4 (phospholipase D family member 4)
- ATP8B3 (ATPase phospholipid transporting 8B3)
- ATP10D (ATPase phospholipid transporting 10D (putative))
- PLTP (phospholipid transfer protein)
- ATP11B (ATPase phospholipid transporting 11B (putative))
- NAPEPLD (N-acyl phosphatidylethanolamine phospholipase D)
- PLD2 (phospholipase D2)
- PEBP4 (phosphatidylethanolamine binding protein 4)
- ATP9A (ATPase phospholipid transporting 9A)
- PLD1 (phospholipase D1)
- PLSCR3 (phospholipid scramblase 3)
- ATP10A (ATPase phospholipid transporting 10A (putative))
- PISD (phosphatidylserine decarboxylase)
- ATP11C (ATPase phospholipid transporting 11C (ATP11C blood group))
- PLSCR4 (phospholipid scramblase 4)
- ATP8B2 (ATPase phospholipid transporting 8B2)
- PLSCR5 (phospholipid scramblase family member 5)

Link: http://www.hmdb.ca/metabolites/HMDB11419
